Set: abnormal appendicular skeleton morphology
Species: Homo sapiens
Database: Harmonizome dataset HPO Gene-Disease Associations
Description: An abnormality of the appendicular skeletal system, consisting of the of the limbs, shoulder and pelvic girdles. (Human Phenotype Ontology, HP_0011844)
Link: http://compbio.charite.de/hpoweb/showterm?id=HP:0011844
Set type: phenotype
Association: gene-phenotype associations by mapping disease genes to disease phenotypes
Measurement: association by data aggregation

Genes (1039):
A2ML1, AAAS, AARS1, ABCA12, ABCC8, ABCC9, ABCD3, ABHD12, ACAN, ACOX1, ACP5, ACSL4, ACTA1, ACTB, ACTG1, ACTG2, ACVR1, ACVRL1, ADA, ADAMTS10, ADAMTS2, ADAMTSL2, ADCY5, ADGRG1, ADK,
ADNP, AGA, AGGF1, AGPAT2, AGPS, AHI1, AIFM1, AIP, AKT1, AKT2, AKT3, ALDH18A1, ALG3, ALMS1, ALOX12B, ALPL, ALS2, ALX3, AMACR, AMER1, AMMECR1, ANK1, ANKH, ANKRD11, ANO10,
ANO5, ANOS1, ANTXR1, ANTXR2, AP3B1, AP4B1, AP4E1, AP4M1, AP4S1, APTX, AR, ARHGAP31, ARID1A, ARID1B, ARL13B, ARL6, ARNT2, ARSB, ARSL, ARVCF, ARX, ASNS, ASXL1, ATL1, ATL3,
ATP2A2, ATP6V0A2, ATP7A, ATR, ATRIP, ATRX, B2M, B3GALNT2, B3GALT6, B3GAT3, B3GLCT, B3GNT1, B4GALNT1, B4GALT7, B9D1, B9D2, BAG3, BANF1, BAZ1B, BBIP1, BBS1, BBS10, BBS12, BBS2, BBS4,
BBS5, BBS7, BBS9, BCOR, BCR, BHLHA9, BICD2, BIN1, BLM, BMP1, BMP15, BMP2, BMP4, BMPER, BMPR1A, BMPR1B, BPNT2, BRAF, BRCA2, BRIP1, BRWD3, BSCL2, BTRC, BUB1, BUB1B,
BUB3, C12orf57, C19orf12, C2CD3, CA2, CACNA1C, CANT1, CAPN3, CASR, CAV1, CAV3, CBS, CC2D2A, CCBE1, CCDC22, CCDC8, CCN2, CCN6, CCND2, CCNQ, CCR6, CCT5, CD96, CDAN1, CDC6,
CDH3, CDIN1, CDKL5, CDKN1C, CDT1, CEP126, CEP152, CEP164, CEP290, CEP41, CEP57, CFAP418, CHD7, CHL1, CHMP1A, CHN1, CHRM3, CHRNA1, CHRNA7, CHRND, CHRNG, CHST14, CHST3, CHSY1, CHUK,
CILK1, CITED2, CLCF1, CLCN5, CLCN7, CLIP2, CNTN1, CNTN4, COASY, COG1, COG6, COL10A1, COL11A1, COL11A2, COL12A1, COL17A1, COL1A1, COL1A2, COL27A1, COL2A1, COL3A1, COL4A1, COL5A1, COL5A2, COL6A1,
COL6A2, COL6A3, COL7A1, COL9A1, COL9A2, COL9A3, COLEC11, COMP, COMT, COQ8A, COX7B, CPAP, CPLANE1, CPT2, CRBN, CREBBP, CRKL, CRLF1, CRPPA, CRTAP, CRYAB, CSPP1, CTC1, CTDP1, CTNND2,
CTNS, CTSC, CTSK, CUL4B, CUL7, CYP19A1, CYP26B1, CYP27B1, CYP2R1, CYP7B1, DACT1, DAG1, DCAF8, DCHS1, DCLRE1C, DCTN1, DDC, DDHD1, DDR2, DDX11, DDX59, DES, DHCR24, DHCR7, DHODH,
DIS3L2, DLL3, DLX3, DLX5, DMD, DMPK, DNAJB2, DNAJB6, DNM2, DOCK6, DOK7, DOLK, DPAGT1, DPM1, DPYS, DSE, DSP, DST, DUSP6, DYM, DYNC1H1, DYNC2H1, DYNC2I1, DYNC2I2, DYRK1A,
EBP, ECE1, ECEL1, EDA, EDA2R, EDN3, EDNRB, EFEMP2, EFNB1, EFTUD2, EGR2, EHHADH, EHMT1, EIF2AK3, EIF4A3, ELN, EMD, EMG1, ENG, EOGT, EP300, EPHX1, ERCC1, ERCC2, ERCC4,
ERCC5, ERCC6, ERCC8, ERF, ERLIN2, ESCO2, EVC, EVC2, EXOSC3, EXT1, EXT2, EYA1, EZH2, FA2H, FAM111A, FAM20C, FANCA, FANCB, FANCC, FANCD2, FANCE, FANCF, FANCG, FANCI, FANCL,
FANCM, FAT4, FBLN1, FBLN5, FBN1, FBN2, FBXL4, FBXO38, FBXO7, FBXW4, FERMT1, FEZF1, FGD1, FGD4, FGF10, FGF14, FGF16, FGF17, FGF20, FGF23, FGF8, FGF9, FGFR1, FGFR2, FGFR3,
FHL1, FIG4, FKBP10, FKBP14, FKRP, FKTN, FLII, FLNA, FLNB, FLNC, FLRT3, FLVCR1, FMR1, FNBP4, FOS, FOXG1, FRAS1, FREM2, FSHR, FTO, FTSJ1, FUCA1, FUZ, FXN, G6PC3,
GABRD, GALNS, GAN, GARS1, GATA1, GATA2, GATA4, GATA5, GATA6, GBA1, GBA2, GCH1, GCK, GDAP1, GDF1, GDF3, GDF5, GDF6, GDNF, GGCX, GHR, GJA1, GJA5, GJB1, GJB2,
GJB3, GJB4, GJB6, GJC2, GLA, GLB1, GLE1, GLI2, GLI3, GLRA1, GLRB, GLUL, GNAQ, GNAS, GNAS-AS1, GNB4, GNE, GNPAT, GNPTAB, GNPTG, GORAB, GP1BB, GPC3, GPC4, GPC6,
GPHN, GPX4, GRIP1, GRM1, GSC, GTF2I, GTF2IRD1, GUSB, H19, HBA1, HBA2, HBB, HDAC4, HDAC6, HDAC8, HERC2, HES7, HESX1, HGD, HHAT, HIC1, HINT1, HIRA, HK1, HLA-DRB1,
HMGA2, HNRNPDL, HOXA11, HOXA13, HOXD10, HOXD13, HPGD, HPRT1, HRAS, HS6ST1, HSD17B10, HSD17B4, HSF4, HSPB1, HSPB8, HSPG2, HUWE1, HYAL1, HYLS1, IDH1, IDH2, IDS, IDUA, IFITM5, IFT122,
IFT140, IFT172, IFT27, IFT43, IFT80, IGF1, IGF1R, IGHMBP2, IHH, IKBKG, IL11RA, IL17RD, IL2RG, IL7R, INF2, INPP5E, INPPL1, INS, INSR, INVS, IQCB1, IRF5, IRF6, IRX5, ITCH,
ITGA8, ITGB4, JAG1, KANSL1, KARS1, KAT6B, KCNA1, KCNAB2, KCNE5, KCNJ11, KCNJ2, KCNJ8, KCNQ1OT1, KCTD1, KDM5C, KDM6A, KIAA0319L, KIF1A, KIF1B, KIF22, KIF5A, KIF7, KIFBP, KISS1R, KIT,
KLLN, KMT2A, KMT2D, KPTN, KRAS, KRT1, KRT10, KRT14, KRT16, KRT17, KRT5, KRT9, L1CAM, LAMA3, LAMB3, LAMC2, LAMP2, LARGE1, LBR, LEMD3, LETM1, LFNG, LIFR, LIG4, LIMK1,
LITAF, LMBR1, LMNA, LMX1B, LPIN2, LRBA, LRP4, LRP5, LRSAM1, LTBP2, LTBP4, LYST, LZTFL1, MAFB, MAGEL2, MAN2B1, MAP2K1, MAP2K2, MAPK1, MASP1, MATN3, MATR3, MBD5, MBTPS2, MCOLN1,
MECP2, MED12, MEF2C, MEGF10, MEGF8, MEOX1, MESP2, METTL23, MFN2, MGAT2, MGP, MIPOL1, MIR17HG, MKKS, MKS1, MMP1, MMP13, MMP14, MMP2, MMP9, MNX1, MOGS, MPST, MPV17, MPZ,
MRPS16, MSX2, MTAP, MTM1, MTMR2, MTRFR, MYBPC1, MYCN, MYH14, MYH3, MYH7, MYH8, MYOT, NAA10, NBAS, NDE1, NDN, NDRG1, NECTIN1, NECTIN4, NEFL, NEK1, NEK8, NELFA, NEU1,
NF1, NFIX, NGF, NGLY1, NHS, NIN, NIPA1, NIPBL, NKX2-5, NKX3-2, NLRP1, NLRP3, NOD2, NOG, NOTCH1, NOTCH2, NOTCH3, NPHP1, NPHP3, NPHP4, NPR2, NR2F1, NR5A1, NRAS, NRTN,
NSD1, NSD2, NSDHL, NSMF, NSUN2, NT5C2, NTNG1, NTRK1, OBSL1, OCRL, OFD1, ORC1, ORC4, ORC6, P3H1, PAFAH1B1, PALB2, PANK2, PAPSS2, PAX1, PAX2, PAX3, PCCA, PCCB, PCNA,
PCNT, PCYT1A, PDE4D, PDE6D, PDGFRA, PDGFRB, PDK3, PEPD, PEX1, PEX10, PEX11B, PEX12, PEX13, PEX14, PEX16, PEX19, PEX2, PEX26, PEX3, PEX5, PEX6, PEX7, PHEX, PHF6, PHF8,
PHGDH, PHYH, PIEZO2, PIGL, PIGT, PIGV, PIK3CA, PIK3R1, PIK3R2, PITX1, PLA2G6, PLEC, PLEKHG5, PLEKHM1, PLOD1, PLOD2, PLOD3, PLP1, PMP22, PNPLA6, POC1A, POLG, POMGNT1, POMGNT2, POMK,
POMT1, POMT2, POR, PORCN, PQBP1, PRDM16, PRDM5, PRG4, PRICKLE2, PRKAR1A, PROK2, PROKR2, PRPS1, PRX, PSAP, PSAT1, PSMB8, PSMC3IP, PTCH1, PTCH2, PTDSS1, PTEN, PTF1A, PTH1R, PTHLH,
PTPN11, PUF60, PYCR1, RAB18, RAB23, RAB33B, RAB3GAP1, RAB3GAP2, RAB7A, RAD21, RAD51C, RAF1, RAG1, RAG2, RAI1, RAPSN, RARS2, RASA1, RB1, RBBP8, RBM10, RBM28, RBM8A, RBPJ, RECQL4,
REEP1, REEP2, RET, RETREG1, RFC2, RHBDF2, RIN2, RIPK4, RIT1, RMRP, RNF216, RNU4ATAC, ROR2, RPGRIP1, RPGRIP1L, RPL11, RPL15, RPL26, RPL35A, RPL5, RPS10, RPS17, RPS19, RPS24, RPS26,
RPS29, RPS6KA3, RPS7, RTN2, RUNX2, RXYLT1, RYR1, SACS, SALL1, SALL4, SAMHD1, SATB2, SBDS, SBF1, SBF2, SC5D, SCARF2, SCN9A, SDCCAG8, SDHB, SDHC, SDHD, SEC23A, SELENON, SEM1,
SEMA3A, SEMA3E, SEMA5A, SERPINF1, SERPINH1, SETBP1, SETX, SF3B4, SFTPA2, SFTPB, SFTPC, SGCA, SGCB, SGCD, SGCG, SH2B1, SH3PXD2B, SH3TC2, SHANK3, SHH, SHOC2, SHOX, SHROOM4, SIL1, SIM1,
SIX6, SKI, SLC12A6, SLC16A2, SLC17A5, SLC25A19, SLC26A2, SLC29A3, SLC2A10, SLC33A1, SLC34A3, SLC35A3, SLC35D1, SLC39A13, SLC52A2, SLC52A3, SLC5A7, SLC6A5, SLC6A8, SLC9A6, SLCO2A1, SLCO5A1, SLURP1, SLX4, SMAD3,
SMAD4, SMARCA2, SMARCA4, SMARCAD1, SMARCAL1, SMARCB1, SMARCE1, SMC1A, SMC3, SMCHD1, SMOC1, SMS, SNIP1, SNRPN, SNX10, SNX3, SOS1, SOST, SOX10, SOX11, SOX18, SOX9, SPART, SPECC1L, SPEG,
SPG11, SPG7, SPRY4, SPTLC1, SPTLC2, SQSTM1, SRCAP, SRD5A3, STAC3, STAMBP, STIM1, STK11, STUB1, STX16, SUFU, SULF1, SUMF1, TACR3, TAF2, TAFAZZIN, TARS2, TBC1D24, TBC1D7, TBCE, TBL2,
TBX1, TBX15, TBX2, TBX22, TBX3, TBX4, TBX5, TBXAS1, TCAP, TCF12, TCF4, TCIRG1, TCTN1, TCTN2, TCTN3, TDP1, TFAP2A, TFAP2B, TGFB1, TGFB2, TGFB3, TGFBR1, TGFBR2, THRA, THRB,
TMCO1, TMEM138, TMEM165, TMEM216, TMEM231, TMEM237, TMEM67, TMEM70, TNFRSF11A, TNFRSF11B, TNFRSF1A, TNFSF11, TNNI2, TNNT1, TNNT3, TNPO3, TNXB, TP63, TPM2, TPM3, TRAPPC11, TRAPPC2, TREM2, TREX1, TRIM2,
TRIM32, TRIP11, TRPS1, TRPV4, TSC1, TSC2, TSEN54, TTC21B, TTC8, TTN, TTPA, TUBB3, TWIST1, TYROBP, UBA1, UBE2A, UBE3B, UBR1, UFD1, UMPS, UPF3B, UQCC2, UROS, USP9X, VAMP1,
VANGL1, VCP, VDR, VIPAS39, VLDLR, VPS13A, VPS13B, VPS33B, VRK1, WASHC5, WDPCP, WDR11, WDR19, WDR35, WDR81, WFS1, WNK1, WNT10B, WNT3, WNT5A, WNT7A, WRN, XYLT1, YARS1, YWHAE,
ZBTB16, ZBTB20, ZC4H2, ZDHHC15, ZDHHC9, ZFPM2, ZFYVE26, ZFYVE27, ZIC3, ZMPSTE24, ZNF423, ZNF469, ZNF592, ZSWIM6
